Disease: anencephaly
Species: Rattus norvegicus
Database: Alliance of Genome Resources disease annotations
Description: A congenital nervous system abnormality characterized by failure of the anterior neuropore to close resulting in partial or complete absence of the cranial vault accompanied by absence of overlying tissues, including the brain and cerebral hemispheres, skull and scalp.
Identifier: DOID:0060668
Synonyms: anencephalia; anencephalias; anencephalus; ANPH; aprosencephalies; Aprosencephaly
Parent terms: is a neural tube defect; is a congenital nervous system abnormality; is a Abnormalities, Severe Teratoid
Child terms with annotated genes: hydranencephaly (2)
Evidence codes: IEA electronic annotation

Associated genes (7):
- Trim36 (tripartite motif-containing 36): implicated via orthology, IEA based on TRIM36 (Hsa)
- Rpgrip1l (Rpgrip1-like): implicated via orthology, IEA based on RPGRIP1L (Hsa)
- Mtrr (5-methyltetrahydrofolate-homocysteine methyltransferase reductase): implicated via orthology, IEA based on MTRR (Hsa)
- Lmo4 (LIM domain only 4): implicated via orthology, IEA based on Lmo4 (Mmu)
- Nuak2 (NUAK family kinase 2): implicated via orthology, IEA based on NUAK2 (Hsa)
- Efna5 (ephrin A5): implicated via orthology, IEA based on Efna5 (Mmu)
- Cecr2 (CECR2, histone acetyl-lysine reader): implicated via orthology, IEA based on Cecr2 (Mmu)

Further genes annotated to more specific terms (2):
Cep55, Flvcr2
